Organism: Homo sapiens
Source: miEAA, miRPathDB GO Molecular function mature

microRNAs (53):
hsa-miR-27b-3p, hsa-miR-4278, hsa-miR-7846-3p, hsa-miR-93-3p, hsa-miR-615-3p, hsa-miR-30c-5p, hsa-miR-877-3p, hsa-miR-888-3p, hsa-miR-190a-3p, hsa-miR-6809-3p, hsa-miR-26a-5p, hsa-let-7c-3p, hsa-miR-655-5p, hsa-miR-186-5p, hsa-miR-125b-5p, hsa-miR-149-5p, hsa-miR-548az-3p, hsa-miR-6732-5p, hsa-miR-548a-3p, hsa-miR-539-5p, hsa-miR-642b-5p, hsa-miR-30a-5p, hsa-miR-101-3p, hsa-miR-92a-2-5p, hsa-miR-583,
hsa-miR-7112-5p, hsa-miR-3674, hsa-miR-6731-5p, hsa-miR-548c-3p, hsa-miR-191-5p, hsa-miR-27a-3p, hsa-miR-875-3p, hsa-miR-6824-5p, hsa-miR-548e-3p, hsa-miR-221-3p, hsa-let-7b-5p, hsa-miR-1299, hsa-miR-6071, hsa-miR-1277-5p, hsa-miR-16-5p, hsa-miR-5011-5p, hsa-miR-1296-5p, hsa-miR-513a-5p, hsa-miR-6805-5p, hsa-miR-18a-5p, hsa-miR-8085, hsa-miR-548ar-3p, hsa-miR-548f-3p, hsa-miR-4795-3p, hsa-miR-491-5p,
hsa-miR-410-3p, hsa-miR-34a-5p, hsa-miR-1278

microRNA set: mRNA 3'-UTR binding
